Phenotype: decreased level of regulation of mitotic cell cycle gene mRNA during nitrogen starvation
Species: Schizosaccharomyces pombe
Database: PomBase single-locus phenotype annotations
Description: A cell phenotype in which the amount of one or more regulation of mitotic cell cycle RNAs measured in a cell is lower than normal (i.e. lower than observed in wild-type cells) when the cell is subject to nitrogen starvation. Regulation of mitotic cell cycle RNAs are transcribed from genes whose products are involved in regulation of the mitotic cell cycle.
Identifier: FYPO:0004460
Synonyms: decreased level of mitotic cell cycle regulation gene mRNA during nitrogen starvation; decreased level of regulation of mitotic cell cycle gene mRNA during nitrogen depletion; decreased level of regulation of mitotic cell cycle gene mRNA during nitrogen deprivation; decreased level of regulation of mitotic cell cycle gene RNA during nitrogen starvation; decreased level of regulation of mitotic cell cycle gene transcripts nitrogen starvation; reduced level of regulation of mitotic cell cycle gene mRNA during nitrogen starvation
Parent terms: is a decreased RNA level during nitrogen starvation

Genes whose perturbation gives this phenotype (1):
- ssp2 (AMP-activated serine/threonine-protein kinase catalytic subunit Ssp2): ssp2delta (deletion, transcript expression level) PMID:22375066
